Gene set: potassium ion homeostasis
Species: Homo sapiens
Database: Harmonizome dataset GO Biological Process Annotations 2023
Description: Any process involved in the maintenance of an internal steady state of potassium ions within an organism or cell. (Gene Ontology, GO_0055075)
Link: http://amigo.geneontology.org/amigo/term/GO_0055075
Set type: biological process
Association: gene-biological process associations from curated gene annotations
Measurement: association by literature curation

Genes (24):
ATP4B ATP1B2 ATP1B3 SLC12A2 SLC12A9 ATP1A3 KCNJ2 SLC12A1 SLC12A6 KCNMA1 CYP11B2 SLC12A7 SLC12A4 ATP4A ATP1B1 ATP12A ATP1A4 KCNH2 ATP1A2 SLC12A3 SLC12A8 SLC12A5 ATP1A1 FXYD2
